Organism: Mus musculus
Source: singleCellBase
Tissue: Fat

Markers, PMID 30283141 (5):
- Cd68 (CD68 antigen)
- C1qa (complement component 1, q subcomponent, alpha polypeptide)
- Itgam (integrin alpha M)
- Lyz2 (lysozyme 2)
- Cd14 (CD14 antigen)

Cell type: Myeloid cells, Fat
Papers: Single-cell transcriptomics of 20 Mouse organs creates a Tabula Muris
